# NFRKB

Organism: Homo sapiens
Source: Enrichr library BioPlex 2017
Set type: proteins that physically interact with the named protein or belong to its complex
Resource: http://bioplex.hms.harvard.edu/

Genes (20):
BCL7C, CARD8, CARD9, CAV3, CCDC102B, CCNDBP1, DLK1, EMILIN1, IL20RA, KLHL40, KPTN, MANSC1, PRPS1, PSMC3, RUVBL1, RUVBL2, SPINT2, TMEM171, TMEM52B, UCHL5
